Organism: Homo sapiens
Source: Harmonizome dataset HMDB Metabolites of Enzymes
Set type: metabolite
Association: protein-metabolite associations by manual literature curation
Measurement: association by literature curation

Genes (34):
- CEL (carboxyl ester lipase)
- MOGAT1 (monoacylglycerol O-acyltransferase 1)
- MTTP (microsomal triglyceride transfer protein)
- CPT2 (carnitine palmitoyltransferase 2)
- PNPLA4 (patatin like domain 4, phospholipase and triacylglycerol lipase)
- LIPA (lipase A, lysosomal acid type)
- CETP (cholesteryl ester transfer protein)
- MOGAT3 (monoacylglycerol O-acyltransferase 3)
- SLC27A1 (solute carrier family 27 member 1)
- CPT1A (carnitine palmitoyltransferase 1A)
- PNPLA3 (patatin like domain 3, 1-acylglycerol-3-phosphate O-acyltransferase)
- PNLIPRP1 (pancreatic lipase related protein 1)
- DGAT2 (diacylglycerol O-acyltransferase 2)
- CES1 (carboxylesterase 1)
- APOB (apolipoprotein B)
- PLB1 (phospholipase B1)
- LIPG (lipase G, endothelial type)
- APOA1 (apolipoprotein A1)
- APOC3 (apolipoprotein C3)
- CPT1B (carnitine palmitoyltransferase 1B)
- CD36 (CD36 molecule (CD36 blood group))
- MOGAT2 (monoacylglycerol O-acyltransferase 2)
- PNLIP (pancreatic lipase)
- DGAT1 (diacylglycerol O-acyltransferase 1)
- APOA4 (apolipoprotein A4)
- LIPE (lipase E, hormone sensitive type)
- APOA5 (apolipoprotein A5)
- MGLL (monoglyceride lipase)
- APOE (apolipoprotein E)
- LIPF (lipase F, gastric type)
- LPL (lipoprotein lipase)
- P4HB (prolyl 4-hydroxylase subunit beta)
- PNLIPRP2 (pancreatic lipase related protein 2 (gene/pseudogene))
- LIPC (lipase C, hepatic type)

Gene list: TG(24:1(15Z)/16:0/18:4(6Z,9Z,12Z,15Z))
Link: http://www.hmdb.ca/metabolites/HMDB51959
